Epithelial cell, Bone marrow, Lung Cancer
Mus musculus, CellMarker 2.0

Cell Ontology: CL:0000066
Papers: MUC5A (goblet cell marker), KRT5 (basal epithelial cell marker), SFTPD (secretory cell marker), EPCAM (pan-epithelial cell marker), CDH5 (endothelial cell marker), COL1A2 and ACTA6 (fibroblast markers). Immunity 2019 (PMID 30979687)
Tissue: Bone marrow
Condition: Lung Cancer

Marker genes (1):
- Krt5 (keratin 5): experiment (PMID 30979687)
